# HP_THIRD_TRIMESTER_ONSET

Organism: Homo sapiens
Source: MSigDB 2026.2.Hs, Human Phenotype Ontology

Third trimester onset. This term refers to a phenotypic feature that was first observed prior to birth during the third trimester, which is defined as 28 weeks and zero days (28+0) of gestation and beyond. []

Members (60):
ADCY6, ADGRG6, ALG1, ARID2, ASNS, BICD2, BNIP1, BRD4, CNTNAP1, COASY, COX18, CRLS1, DEPDC5, EMILIN1, ERF, ESAM, FZR1, GBE1, GINS1, GLDN, GTPBP2, ITGAV, KMT2B, KMT2D, LSM7,
MAU2, MDFIC, MED16, MMADHC, MPDZ, MRPS22, NADK2, NDUFB11, NEXN, NUP155, PLG, POMK, PPP3CA, PRKAG2, PYCR1, RECQL4, RNU6ATAC, RPL26, RRAGC, SCN4A, SDHA, SERPINH1, SHQ1, SNAP25, SOX18,
SUPT7L, TM2D3, TNFRSF11A, TRA2B, TRPV6, UBR1, UNC13A, WSB2, ZIC3, ZMPSTE24

Exact source: HP:0034197
